WRNIP1 (WRN helicase interacting protein 1)
Homo sapiens, GTRD 20.06

Method: at least one ChIP-seq meta-cluster of the factor in the promoter, -1000 to +100 bp from the transcription start site

Bound genes (1334):
AAAS, AAR2, AARS2, ABCA11P, ABCD2, ABHD16A, ABHD5, ABRACL, AC001226.1, AC007686.3, AC008438.2, AC008572.1, AC008738.1, AC012313.9, AC012358.3, AC015795.1, AC015912.3, AC016999.1, AC018761.2, AC022784.3, AC023389.1, AC069185.1, AC087500.2, AC093904.1, AC099343.2,
AC099524.1, AC103724.3, AC103925.1, AC105137.2, AC114271.1, AC118553.1, AC125613.1, AC131391.1, AC134349.1, AC137630.3, AC142472.1, AC145285.3, AC245014.3, AC245052.1, ACACA, ACAD8, ACKR3, ACO2, ADAM15, ADAM28, ADAP2, ADAT2, ADISSP, ADNP, ADRM1,
AF213884.3, AGAP3, AGRN, AIF1, AKAP2, AKAP8L, AL031665.2, AL034428.1, AL117332.1, AL133268.3, AL138963.4, AL158817.1, AL161937.1, AL162253.1, AL353708.3, AL353771.1, AL591222.1, AL732314.6, ALDH5A1, ALDOA, ALG10, ALG3, ALKBH1, ANAPC15, ANAPC2,
ANK2, ANKRD11, ANKRD23, ANKRD34A, ANKRD39, ANKRD40, ANKRD44, ANO10, AP002358.1, AP005131.2, AP3M2, AP3S2, AP4B1, AP4E1, APH1A, APOLD1, APRT, AQP7, ARF4, ARHGAP1, ARHGAP22, ARHGDIA, ARHGDIB, ARHGEF1, ARHGEF2,
ARHGEF2-AS2, ARID5A, ARL8B, ARPC5, ARTN, ASB1, ATF3, ATG4B, ATG5, ATMIN, ATN1, ATP13A1, ATP13A4, ATP2A2, ATP2B4, ATP5ME, ATP6V1G2, ATP6V1G2-DDX39B, ATXN2L, ATXN7L3, ATXN7L3-AS1, AURKAIP1, AXDND1, B2M, B4GALT4,
BABAM2, BAG6, BANF1, BANP, BASP1, BBS1, BCAS2, BCL2A1, BCL9L, BLK, BMS1, BMS1P4, BMS1P4-AGAP5, BNIP1, BORA, BORCS8, BRAF, BRD1, BRF2, BRIX1, BSCL2, BTG1, BTN3A2, BTRC, BUB1,
BX284668.6, C12orf57, C17orf75, C19orf48P, C1orf54, C1QTNF6, C1RL, C2, C2orf92, C3orf38, CA11, CACNA1A, CALCRL, CALM1, CAMLG, CAPN7, CAPRIN1, CAPRIN2, CAPS2, CARD19, CARS2, CASP7, CASTOR3P, CCAR2, CCDC117,
CCDC28B, CCDC9B, CCNA2, CCNC, CCND3, CCNJL, CD19, CD27, CD86, CD8A, CDC42EP4, CDC73, CDK1, CDK11A, CDK5RAP1, CDK6, CDK6-AS1, CDKL1, CDKN1B, CDKN2C, CDKN2D, CDNF, CENPA, CENPBD1P, CENPP,
CENPT, CENPU, CEP57, CFL1, CGGBP1, CHCHD7, CHD1L, CHD2, CHD8, CHEK1, CHEK2, CHIT1, CHST12, CHSY1, CIB4, CIITA, CIRBP, CKAP5, CLDND1, CLIP2, CLK3, CLPB, CLTC, CNBD2, CNNM2,
CNNM4, CNTN2, COA6-AS1, COIL, COL6A4P1, COMMD2, COPE, COPS4, COPS5, COPS7B, COQ4, COQ6, CPED1, CPOX, CPSF2, CREB3, CRIP3, CRIPT, CRK, CSK, CSNK1G3, CSPP1, CSTPP1, CUL2, CWC25,
CXCR4, CXXC1, CXXC5, CYTH1, DAPP1, DCDC1, DCLRE1B, DCP1A, DCUN1D3, DDA1, DDIT3, DDX18, DDX47, DEF6, DEPDC5, DEPP1, DGKH, DHRS13, DHX15, DHX33, DIAPH1, DLD, DLG1, DMAP1, DNAH7,
DNAJB12, DNAJB4, DNAJC2, DNAJC24, DNAJC25, DNAJC25-GNG10, DNAJC7, DNM2, DNMT1, DOK1, DOK3, DPP8, DPP9, DPY30, DR1, DRG2, DSTYK, DTX4, DUS1L, DUSP10, DUSP11, DUSP7, DYNC2H1, ECE1-AS1, EDC4,
EEF1A1P23, EEF1G, EEIG2, EGR3, EHD1, EHMT2, EIF1AD, EIF2S2, EIF3F, EIF3H, EIF4A1, EIF4ENIF1, EIF5, EIF5A, ELAVL1, ELMO1, ELOA-AS1, ELOC, EMC10, EML6, ENDOG, ENOPH1, ENPP3, ENSG00000064489, ENSG00000154874,
ENSG00000181222, ENSG00000186184, ENSG00000188185, ENSG00000197943, ENSG00000212127, ENSG00000213172, ENSG00000213904, ENSG00000215154, ENSG00000223478, ENSG00000223745, ENSG00000223799, ENSG00000225039, ENSG00000225864, ENSG00000226912, ENSG00000227775, ENSG00000228624, ENSG00000229162, ENSG00000229989, ENSG00000230124, ENSG00000231881, ENSG00000233396, ENSG00000233626, ENSG00000233937, ENSG00000235021, ENSG00000244036,
ENSG00000244513, ENSG00000245261, ENSG00000245322, ENSG00000245526, ENSG00000245904, ENSG00000247199, ENSG00000248925, ENSG00000250299, ENSG00000251357, ENSG00000251445, ENSG00000251516, ENSG00000253234, ENSG00000253445, ENSG00000254732, ENSG00000254762, ENSG00000255267, ENSG00000255508, ENSG00000257808, ENSG00000258101, ENSG00000258957, ENSG00000259066, ENSG00000259522, ENSG00000260101, ENSG00000260173, ENSG00000260213,
ENSG00000260274, ENSG00000260285, ENSG00000260404, ENSG00000260669, ENSG00000261459, ENSG00000262099, ENSG00000263020, ENSG00000264488, ENSG00000266202, ENSG00000266904, ENSG00000267001, ENSG00000267059, ENSG00000267261, ENSG00000267598, ENSG00000268107, ENSG00000268173, ENSG00000269145, ENSG00000269533, ENSG00000269590, ENSG00000269646, ENSG00000269680, ENSG00000270673, ENSG00000271040, ENSG00000271361, ENSG00000272146,
ENSG00000272410, ENSG00000272556, ENSG00000272662, ENSG00000272663, ENSG00000272853, ENSG00000273106, ENSG00000273189, ENSG00000273674, ENSG00000274430, ENSG00000274760, ENSG00000275559, ENSG00000276784, ENSG00000279140, ENSG00000279198, ENSG00000279500, ENSG00000279599, ENSG00000280138, ENSG00000280778, ENSG00000281641, ENSG00000283467, EOGT, EPCIP-AS1, EPM2A, EPM2AIP1, ERF,
ERGIC1, ERI2, ESF1, ESS2, ESYT1, ETFB, EWSR1, EXD2, EXOSC3, EZH2, F12, FAAP20, FAHD1, FAM167A, FAM228B, FAM229B, FANCI, FBXL3, FBXO17, FBXO27, FBXO28, FBXO31, FBXO34, FBXO38, FBXO4,
FCRL3-AS1, FGR, FHIP1B, FIS1, FLRT3, FLT3LG, FLYWCH2, FNDC3B, FOCAD-AS1, FOXJ2, FOXM1, FOXRED1, FRA10AC1, FRG1HP, FRMD4A, FUBP1, FUS, FXN, FXR1, FYN, GAPDH, GARIN5A, GAS1, GAS1RR, GAS5,
GATC, GBA1, GCA, GCC1, GEMIN5, GEMIN8, GET1, GFM1, GFM2, GGA1, GHRHR, GIHCG, GIMAP5, GIN1, GIPC2, GLIPR1L2, GLIS2, GLRX, GLRX5, GLUD1P3, GLYATL1-AS1, GNA13, GNB2, GNG5, GOLGA3,
GOLGA5, GORASP1, GOSR1, GPANK1, GPNMB, GPR156, GPRC5B, GRIK4, GRK2, GRK6, GSTCD, GTF2H4, GTF2I, GTF3C2, GTF3C2-AS2, GUCD1, GZF1, H3-3A, H3-3B, H4C4, HAGH, HARS1, HAVCR2, HCFC1, HCG27,
HDAC11, HDAC2, HDLBP, HELQ, HEXIM1, HIF1A-AS3, HINT1, HINT3, HIRA, HIST1H3C, HIVEP1, HLA-C, HLA-DQA1, HLA-DRA, HLA-F, HMGXB4, HNRNPAB, HNRNPDL, HNRNPL, HNRNPM, HOXB5, HSCB, HSP90AB1, HSP90B1, HSPA14,
HSPA8, HUWE1, HYOU1, ICAM1, IDH2, IFI16, IFRD2, IFT38, IFT56, IGDCC4, IGF2BP3, IGFLR1, IGHM, IGHMBP2, IKZF4, IL10RB, IL6ST-DT, ILK, IMPDH2, ING1, INO80B, INO80B-WBP1, INO80D, INPP4A, INPPL1,
INTS10, INTS12, INTS5, INVS, IPO13, IPO4, IQCH-AS1, IRF1, IRF2BP1, IRF2BP2, IRF4, IRF5, IRF9, ITGA1, ITGA5, ITGAL, ITGB3BP, ITGB7, ITPRIP, JMJD1C, JMJD4, JPX, JTB-DT, JUN, KANSL3,
KAT6B, KATNB1, KBTBD2, KBTBD4, KCNC3, KCNIP2-AS1, KCNN1, KCTD10, KDM1A, KDM2A, KDM3B, KDM4C, KDM5C, KGD4, KIAA0753, KIAA1671, KIF18A, KLC1, KLF7, KLHDC10, KLHL20, KMT2D, KNSTRN, KPNA6, KRTDAP,
KXD1, L3MBTL2, LAS1L, LDAH, LENG8, LIMD2, LINC00635, LINC01275, LINC01547, LINC01694, LINC02901, LITATS1, LIX1L, LIX1L-AS1, LMBR1, LMBR1L, LOC100507250, LOC100996437, LOC101926907, LOC101929609, LOC102723701, LOC122526780, LOC124901355, LOC124902453, LOC124904478,
LOC127814295, LOXL3, LRP3, LRP4, LRP4-AS1, LRRC37A5P, LSG1, LSM11, LSR, LTA4H, LTV1, LY75, LY75-CD302, LY9, LYRM1, LYRM9, LYSET, MALAT1, MAN2C1, MAP1LC3B, MAP3K5, MAPK14, MBD1, MBD6, MBTD1,
MBTPS1, MBTPS2, MCEE, MDH1, MDP1, MED15, MED16, MED23, MEPCE, METTL15, METTL17, MFGE8, MGC16275, MGME1, MIAT, MICU1, MIDEAS, MIDEAS-AS1, MIEF2, MILR1, MINCR, MIR17HG, MIR3142HG, MIR3684, MIR3928,
MIR4434, MIR4539, MIR4674, MIR4727, MIR567, MIR5708, MIR638, MIR6815, MIR6853, MIR7845, MKRN2, MLEC, MLH1, MLLT6, MMADHC-DT, MNAT1, MON1B, MPHOSPH10, MPLKIP, MRPL11, MRPL16, MRPL21, MRPL40, MRPL44, MRPL51,
MRPS12, MRPS18B, MRPS18C, MRPS23, MRPS31, MRPS31P5, MRPS33, MSL2, MTERF1, MTERF3, MTF1, MTF2, MTMR2, MTMR9, MTOR, MTRF1, MUS81, MX1, MYCBP2, MYL5, NAA16, NAA25, NALT1, NARS2, NCAPD2,
NCAPD3, NCBP2, NCOR1, NCSTN, NDC1, NDRG3, NDUFAF1, NDUFAF5, NDUFB1, NDUFC1, NDUFS3, NDUFS6, NDUFS7, NDUFV1, NDUFV1-DT, NEAT1, NEK4, NEMF, NEU3, NFE2L1, NFKB2, NFKBIL1, NKAPD1, NKAPP1, NLRC5,
NLRX1, NME1, NME1-NME2, NOL8, NOLC1, NOP56, NOSIP, NOTCH1, NPDC1, NPLOC4, NPM1, NPR1, NR1H2, NR6A1, NSA2, NSD3, NSFL1C, NSL1, NUB1, NUF2, NUMA1, NUP107, NUP153, NUP155, NUP205,
NUP54, NXT2, OASL, OGA, OPA1, ORMDL2, OSBPL3, OSGEPL1, OSGEPL1-AS1, OTUD7B, OVCA2, P2RX5, PARAIL, PARG, PARN, PARP10, PARP3, PARVG, PATL2, PAXBP1, PBRM1, PCBP2, PCDH1, PCLAF, PCNX4,
PCNX4-DT, PDCD6, PDCD7, PDCL3, PDE4A, PDE6D, PDGFRA, PDSS1, PECR, PELO, PELP1, PELP1-DT, PES1, PET100, PEX3, PGAP2, PGM1, PHF5A, PHLPP1, PIBF1, PIGL, PIH1D2, PIK3R2, PIK3R5-DT, PITHD1,
PITPNM1, PKIG, PKM, PLAG1, PLAGL2, PLCXD1, PLEKHB2, PLEKHG1, PLEKHJ1, PLEKHM3, PLK3, PLXNC1, PNRC2, POFUT1, POLD4, POLDIP3, POLG, POLG-DT, POLR1G, POLR1HASP, POLR3B, POLR3GL, POM121L2, POMGNT1, POU2AF1,
POU2F2, POU6F1, PPIP5K2, PPP1R10, PPP1R13L, PPP1R15A, PPP1R18, PPP1R21, PPP1R26, PPP1R3B, PPP2R3B, PREX1, PRH1, PRH1-PRR4, PRKAR1A, PRORSD1P, PRR4, PRRG2, PRRT3, PSMC2, PSMD3, PSMD6, PSMF1, PTCH1, PTDSS1,
PTPN11, PTRH1, PUS10, QRICH1, R3HCC1, RAB18, RAB1B, RAB35-AS1, RAB3D, RAB5C, RABEP2, RACGAP1, RAD1, RAD54L, RANBP2, RAPGEF1, RAPGEF3, RARS1, RASSF5, RAVER1, RBBP5, RBKS, RBM14, RBM17, RBM26-AS1,
RBM28, RBM3, RBM38, RBM4, RBM5, RBM8A, RDH11, RELA, RFC3, RFXANK, RGL1, RGS5, RHBDD3, RHOF, RHOT2, RIN1, RIOX1, RIPK3, RIT1, RMP24, RN7SL3, RN7SL521P, RNA5SP283, RNA5SP60, RNF145,
RNF185, RNF216, RNF41, RNF44, RNFT2, RNMT, RNPC3, RNPC3-DT, RNU2-37P, RNU6-859P, RNU6-9, RNU7-27P, RNVU1-14, RNVU1-15, RNVU1-31, RNVU1-6, RPL13, RPL13A, RPL18A, RPL29, RPL38, RPL39L, RPL41, RPL7L1, RPRD1A,
RPS14, RPS19BP1, RPS21-DT, RPS4X, RPS7, RPS9, RRAGA, RRM1, RRP15, RSPO2, RSRC1, RSRC2, RUNX3, RUVBL1, RUVBL1-AS1, S1PR2, SAMM50, SAR1B, SARS2, SATB2, SAXO1, SBDS, SBDSP1, SBNO1, SCAI,
SCAND1, SCAP, SCN4B, SEC22B, SELENOH, SELENOOLP, SEMA4C, SEPHS1, SEPTIN2, SEPTIN7P2, SEPTIN9, SERBP1, SERGEF, SET, SETD5, SF3A2, SF3A3, SF3B6, SFPQ, SGCA, SGO2, SGSM2, SH2D6, SH3BGRL3, SH3BP1,
SH3BP5, SH3YL1, SIAH1, SIDT2, SIRAL2, SKIL, SLC12A6, SLC1A4, SLC1A5, SLC25A23, SLC25A3, SLC27A5, SLC2A1, SLC2A4, SLC30A6, SLC30A6-DT, SLC33A1, SLC35A2, SLC35A3, SLC35B1, SLC37A2, SLC38A2, SLC38A6, SLC39A3, SLC39A9,
SLC3A2, SLC44A1, SLC4A1AP, SLC4A2, SLC4A5, SLIRP, SLX9, SMAD7, SMARCA2, SMARCD2, SMC3, SMG7, SMG7-AS1, SMG8, SMIM12, SNAP25-AS1, SNAP47, SNHG10, SNHG17, SNHG5, SNHG7, SNORA44, SNORA48, SNORA51, SNORA61,
SNORA71D, SNORD110, SNORD12C, SNORD32A, SNORD33, SNORD34, SNORD35B, SNORD50B, SNRNP27, SNRPB, SNX5, SNX8, SOCS7, SOX2-OT, SPAG8, SPINT2, SPON2, SPRING1, SRGAP1, SRGN, SRI, SRPRA, SRSF11, SSBP1, SSNA1,
ST6GAL1, STAG3, STAM-DT, STAT3, STIM2, STIM2-AS1, STK17B, STK35, STRADB, STT3A, STT3A-AS1, STX16, STX16-NPEPL1, STX18, STX18-AS1, STXBP1, SUB1, SUGCT, SULT2B1, SUPT7L, SUV39H2, SYMPK, SYNE3-AS1, TACO1, TADA2A,
TAF8, TAGLN2, TARS2, TATDN2, TATDN3, TBC1D10B, TBC1D19, TBC1D4, TCEA1, TCF4, TCF7, TCP11L2, TDG, TEDC1, TEFM, TENT2, TET3, TFEB, THAP11, THAP4, THOC7, THRA, THUMPD3-AS1, THYN1, TIMM29,
TIMMDC1, TIPARP, TLCD3B, TLDC2, TLE3, TLL2, TLN1, TLR1, TMBIM1, TMBIM6, TMEM101, TMEM102, TMEM114, TMEM128, TMEM14B-DT, TMEM167B, TMEM175, TMEM187, TMEM230, TMEM242, TMEM243, TMEM41A, TMEM41B, TMEM63A, TMEM70,
TMF1, TMPO, TNFRSF13C, TNIP2, TNPO3, TNRC6A, TNS2, TOP1, TOP3B, TOR1AIP1, TPI1P2, TPM4, TPP1, TPT1, TRA2B, TRAF2, TRAF3IP3, TRAF4, TRAK2, TRBV13, TRDMT1, TRIM25, TRIM28, TRIM33, TRIP4,
TRMT10C, TRMT5, TRPV2, TRUB2, TSC22D4, TSEN15, TSFM, TSNAX, TSNAX-DISC1, TSNAX-DT, TSPAN10, TSR1, TSR2, TSSC4, TTC16, TTYH2, TUBA1C, TUBB, TUBE1, TUT1, TVP23B, TXNDC17, TXNIP, U2AF2, UBA7,
UBE2C, UBE2D3, UBE2H, UBE2I, UBE2K, UBE2L3, UBE2M, UBE3B, UBE3D, UBE4B, UGGT1, UQCC6, UQCR11, UROD, USP42, UTP18, UTP23, UTP3, UTS2B, VAPA, VARS2, VEGFA, VILL, VOPP1, VPS13B,
VPS13B-DT, VPS25, VPS26B, VPS51, VPS9D1, VTA1, WDPCP, WDR31, WDR36, WDR74, WDR83, WDR83OS, WDSUB1, WEE2-AS1, WIPF1, WNT10A, XAB2, XPNPEP1, XPR1, YIPF2, YJU2, YTHDC1, YTHDF3, YWHAE, YWHAG,
Y_RNA, ZBBX, ZBED5, ZBED5-AS1, ZBTB37, ZBTB4, ZBTB40, ZC2HC1A, ZC3H12D, ZC3H15, ZCWPW1, ZDHHC2, ZDHHC20, ZDHHC8, ZER1, ZFAND5, ZFAS1, ZFP36, ZFP36L1, ZFYVE1, ZKSCAN8, ZMYM1, ZMYM2, ZNF165, ZNF20,
ZNF25, ZNF25-DT, ZNF268, ZNF276, ZNF331, ZNF337, ZNF384, ZNF408, ZNF419, ZNF425, ZNF461, ZNF548, ZNF554, ZNF569, ZNF56P, ZNF570, ZNF574, ZNF580, ZNF581, ZNF594-DT, ZNF610, ZNF644, ZNF721, ZNF747, ZNF747-DT,
ZNF778, ZNF778-DT, ZNF827, ZNFX1, ZNHIT3, ZRANB2-DT, ZSCAN16, ZSCAN9, ZSWIM8
